microRNA set: DOCK10
Species: Homo sapiens
Database: miEAA, miRTarBase mature

microRNAs (5):
- hsa-miR-132-3p
- hsa-miR-142-3p
- hsa-miR-21-5p
- hsa-miR-218-5p
- hsa-miR-26b-5p
